# ZNF274 (zinc finger protein 274)

Organism: Homo sapiens
Source: ChEA3 tissue library, retina
Content: genes co-expressed with the factor in samples of this tissue

Co-expressed genes (299):
ZNF615, ARMCX5, ZNF230, SARAF, ZNF304, AKTIP, DDIT3, TMEM167B, CTC-338M12.13, ZNF329, AMZ2P1, TCP10L, LSM14A, RFPL2, GZF1, RAB39B, ZNF204P, ZNF181, RP11-54D18.2, ZRSR2, EIF1, FASTKD5, CFAP53, KSR1, HPS4,
STEEP1, PRNP, BEX2, TAF7, PET117, TXLNG, RP13-33H18.1, UBC, UQCRC2, PAQR6, ZNF134, SLC23A2, ZNF433, GOSR1, ZNF222, ZNF416, SEC23B, ANAPC16, PEX11A, ZNF614, ZNF404, TMX4, ATF4, RBM11, SMIM10L2A,
ELMO2, ZNF671, CFAP126, ZNF461, AC015688.3, MTMR3, ZNF30, AC115617.2, RNASEH1P1, USP51, ZNF174, ZNF263, RP11-876N24.1, CHCHD7, RP11-350D17.3, RPL23AP97, EBAG9, PGRMC1, ZNF816, ST13, RRAGD, LYRM1, ZNF415, RPL7P10, ZNF534,
ZNF616, EIF1B, ANKMY2, KLHL15, ZNF763, ZNF227, ADPRM, CTD-3214H19.4, YJEFN3, RHCE, PPP1R3E, CNN2P3, POLR2C, TMEM38B, MTM1, CFAP36, GUCY2EP, PCMTD2, ZNF211, TSPAN31, GET1, RUNDC1, DRG1, ZNF875, ZNF569,
GRIPAP1, STAG2, RP5-875O13.7, NEDD4L, CPT1B, PHKA2, DNAJB9, ADRA2B, SMIM7, CTD-2245F17.3, RP11-697E2.6, RPL7P20, ODAD4, ZNF613, ARFGAP3, SLC39A6, NOAZFP, RBM18, ZNF844, SLC40A1, ZNF136, BEX4, CXorf58, BBS4, MKKS,
PREPL, CTC1, ZNF331, RP11-219I21.1, AC007325.3, AC023491.1, CLCN3, ZNF649, CDK20, ZNF540, RPL3P2, PTPRA, ZNF155, ZNF582, ZNF791, PJA2, RNMT, WASF3, CCPG1, ZNF555, NKRF, EIF4A2P3, FUNDC1, XCL1, C22orf39,
TERF2IP, AC226119.4, TMEM87A, SEC62, LYSET, DGCR6, SNRPFP1, AC104534.3, KIF3B, RGPD1, PEX5, TSR2, LRRC37BP1, FUNDC2, PHF1, AC104843.3, NRIP1, TSPYL2, TVP23B, RP1-241P17.4, RPRD1B, AKAP8L, TMEM50B, SS18L1, RFPL3S,
TDRD3, RPL7P1, PHYH, GID8, S100A1, PNPLA3, FGF11, TSPAN3, RHPN2, CELF6, SNAPC5, EOLA1, CAB39L, ARHGAP42, CYB5D1, RPGR, HNRNPH2, BBS2, HSF4, ARMC10P1, PER3, TCEA1P2, EGFL6, PARL, RP11-61N20.3,
ZNF302, AP000275.65, STK24P1, RPL23AP96, USP27X, EID2, VEGFA, RP11-420H19.3, NAPSB, RP11-345J13.1, ERVK3-1, ABCG1, AC013404.1, PLIN2, MAGEH1, ASH2LP1, BMI1, RSAD1, S100A7, CNBD1, NLK, DYRK1A, ZNF432, ZNF565, CGRRF1,
NF1P8, MT-ND2, PLA2G12A, PRDX3P1, MIOXP1, PNMA8A, ZNF468, HSPE1P3, RRN3, CTD-2073O6.1, TTC3P1, TVP23C-CDRT4, FAM219B, ZNF836, NEDD8-MDP1, UCP1, RP11-344E13.1, GGA2, RP11-20I20.1, AC025335.1, ZNF175, SERINC1, UBQLN2, RPL23AP49, CDHR1,
APOOL, RP13-88F20.1, VBP1, ZNF14, PDC, RP11-665C16.9, ZNF776, ARMCX3, CNGB3, SENP2, ST13P6, AF196972.4, PLA1A, CASC3, ZCCHC2, CTNNBL1, LGMNP1, SMIM11B, RAD1P2, ZNF841, KIZ, AC007967.3, SYS1, MTNAP1, RABEP1,
AC079922.2, TPD52, PSMD10, SLC25A5P1, BMS1P3, RPL30P4, ZNF473, SCGN, CREG1, MIS12, SNHG32, GPRASP1, MERTK, PSKH2, SPCS2P4, RPL12P27, SPOP, RNF185, AC090774.2, PAFAH2, AP3S2, ZNF253, AC072052.7, SELENOK
